Organism: Homo sapiens
Source: MSigDB 2026.2.Hs, GO cellular component

Members (33):
AUTS2 BCOR BCORL1 BMI1 CBX2 CBX4 CBX6 CBX7 CBX8 CSNK2A1 CSNK2A2 CSNK2B E2F6 KDM2B L3MBTL2 MAX MGA PCGF1 PCGF2 PCGF3 PCGF5 PCGF6 PHC1 PHC2 PHC3
RING1 RNF2 RYBP SAMD11 SAMD7 SKP1 TFDP1 YAF2

Gene list: GOCC_PRC1_COMPLEX
PRC1 complex
Exact source: GO:0035102
